Met (met proto-oncogene, receptor tyrosine kinase)
Mus musculus, PTMsigDB

Category: kinase substrate sites curated by PhosphoSitePlus

Substrates and sites (3):
- Gab1 (growth factor receptor bound protein 2-associated protein 1): Y407; Y628; Y373; Y285; Y448; Y590; Y473; Y660; Y307
- P16056: Y1233; Y1232
- Ralgds (ral guanine nucleotide dissociation stimulator): Y752
